microRNA set: sequestering of extracellular ligand from receptor (GO:0035581)
Species: Homo sapiens
Database: miEAA, GO Annotations indirect mature

microRNAs (39):
hsa-miR-101-3p, hsa-miR-1263, hsa-miR-150-3p, hsa-miR-181a-5p, hsa-miR-186-5p, hsa-miR-188-5p, hsa-miR-19b-3p, hsa-miR-3120-3p, hsa-miR-3121-3p, hsa-miR-3122, hsa-miR-335-5p, hsa-miR-340-5p, hsa-miR-361-5p, hsa-miR-3646, hsa-miR-3913-5p, hsa-miR-3925-5p, hsa-miR-421, hsa-miR-450a-1-3p, hsa-miR-4668-5p, hsa-miR-4670-3p, hsa-miR-4698, hsa-miR-4709-5p, hsa-miR-4714-3p, hsa-miR-4724-3p, hsa-miR-4780,
hsa-miR-520b-3p, hsa-miR-520e-3p, hsa-miR-545-3p, hsa-miR-548b-3p, hsa-miR-570-3p, hsa-miR-623, hsa-miR-6513-5p, hsa-miR-652-3p, hsa-miR-6780b-3p, hsa-miR-6866-3p, hsa-miR-887-5p, hsa-miR-888-5p, hsa-miR-93-5p, hsa-miR-98-5p
